GO term: positive regulation of hemoglobin biosynthetic process
Species: Bos taurus
Database: Gene Ontology annotations
Description: Any process that activates or increases the frequency, rate or extent of the chemical reactions and pathways resulting in the formation of hemoglobin, an oxygen carrying, conjugated protein containing four heme groups and globin.
Identifier: GO:0046985
Synonyms: positive regulation of haemoglobin biosynthesis; positive regulation of haemoglobin biosynthetic process; positive regulation of hemoglobin anabolism; positive regulation of hemoglobin biosynthesis; positive regulation of hemoglobin formation; positive regulation of hemoglobin synthesis
Parent terms: is a positive regulation of macromolecule biosynthetic process; is a regulation of hemoglobin biosynthetic process; is a positive regulation of protein metabolic process
Regulates: positively regulates hemoglobin biosynthetic process
Aspect: biological process
Evidence codes: IEA electronic annotation; ISS sequence or structural similarity

Genes annotated directly (1):
- LOC523756 (solute carrier family 25, member 37): involved in, ISS

Genes annotated directly: involved in, IEA (4):
ABCB10 E1B7M3 KLF4 LDB1
